Blood Viscosity
Homo sapiens, Harmonizome dataset DisGeNET Gene-Phenotype Associations

The internal resistance of the BLOOD to shear forces. The in vitro measure of whole blood viscosity is of limited clinical utility because it bears little relationship to the actual viscosity within the circulation, but an increase in the viscosity of circulating blood can contribute to morbidity in patients suffering from disorders such as SICKLE CELL ANEMIA andPOLYCYTHEMIA. (Experimental Factor Ontology, EFO_0004301)

Link: https://www.disgenet.org/browser/0/1/0/C0005848
Set type: phenotype
Association: gene-phenotype associations curated from genetic association studies
Measurement: genetic association by data aggregation from genome-wide association and other genetic association studies

Genes (1):
- MDGA2 (MAM domain containing glycosylphosphatidylinositol anchor 2)
